Organism: Caenorhabditis elegans
Source: Gene Ontology annotations
Aspect: molecular function
Evidence codes: IBA biological aspect of ancestor; IDA direct assay; IEA electronic annotation; ISS sequence or structural similarity

Genes annotated directly (6):
- cutc-1: enables, IBA
- mtl-1 (Metallothionein-1): enables, ISS
- F35G12.7 (Divalent-cation tolerance protein CutA): enables, IBA
- sod-4 (Extracellular superoxide dismutase;Superoxide dismutase): enables, IEA; ISS; IBA
- sod-5 (Superoxide dismutase): enables, IEA; IBA
- sod-1 (Superoxide dismutase): enables, IDA PMID:16234242; IEA; IBA

Genes annotated directly: enables, IEA (9):
mig-38, pamn-1, ctc-2, F21D5.3, cox-17, cox-11, pghm-1, sco-1, tbh-1

GO term: copper ion binding
Binding to a copper (Cu) ion.
Identifier: GO:0005507
Synonyms: copper binding
Parent terms: is a transition metal ion binding
